Organism: Mus musculus
Source: miEAA, GO Annotations indirect mature

microRNAs (39):
- mmu-miR-1195
- mmu-miR-125a-5p
- mmu-miR-136-5p
- mmu-miR-139-5p
- mmu-miR-149-5p
- mmu-miR-15a-5p
- mmu-miR-1843b-5p
- mmu-miR-1894-3p
- mmu-miR-199a-5p
- mmu-miR-24-3p
- mmu-miR-301b-3p
- mmu-miR-3065-5p
- mmu-miR-3082-5p
- mmu-miR-3089-5p
- mmu-miR-3108-5p
- mmu-miR-324-3p
- mmu-miR-329-3p
- mmu-miR-34b-5p
- mmu-miR-362-3p
- mmu-miR-382-5p
- mmu-miR-425-5p
- mmu-miR-466f-3p
- mmu-miR-466i-3p
- mmu-miR-466q
- mmu-miR-467f
- mmu-miR-5135
- mmu-miR-539-5p
- mmu-miR-541-5p
- mmu-miR-665-3p
- mmu-miR-669c-3p
- mmu-miR-7018-3p
- mmu-miR-7023-3p
- mmu-miR-7068-3p
- mmu-miR-758-3p
- mmu-miR-759
- mmu-miR-764-3p
- mmu-miR-7b-5p
- mmu-miR-804
- mmu-miR-9-5p

microRNA set: beta-2 adrenergic receptor binding (GO:0031698)
